Cell type: Hippocampal pyramidal precursor, Brain
Species: Mus musculus
Database: singleCellBase
Papers: DISC:a highly scalable and accurate inference of gene expression and structure for single-cell transcriptomes using semi-supervised deep learning
Tissue: Brain

Markers, PMID 32650816 (1):
Nrp1
